# left/right axis specification (GO:0070986)

Organism: Rattus norvegicus
Source: miEAA, GO Annotations indirect mature

microRNAs (2):
- rno-miR-34a-3p
- rno-miR-34a-5p
